Disease: bulimia nervosa
Species: Xenopus laevis
Database: Alliance of Genome Resources disease annotations
Description: An eating disorder characterized by the restraining of food intake for a period of time followed by an over intake or binging period that results in feelings of guilt and low self-esteem.
Identifier: DOID:12129
Synonyms: BN; hyperorexia nervosa
Parent terms: is a eating disorder; is a Bulimia
Evidence codes: IEA electronic annotation

Associated genes (3):
- comt.2.S (catechol-O-methyltransferase gene 2 S homeolog): implicated via orthology, IEA based on COMT (Hsa)
- comt.L (catechol-O-methyltransferase L homeolog): implicated via orthology, IEA based on COMT (Hsa)
- comt.S (catechol-O-methyltransferase S homeolog): implicated via orthology, IEA based on COMT (Hsa)
